YY1 (YY1 transcription factor)
Homo sapiens, TFLink, small-scale evidence

Targets (189):
- ACTC1: inferred by curator [TRRUST]; PMID 9171244, 29087512
- ACTR5: chromatin immunoprecipitation assay, inferred by curator [GTRD, ORegAnno, ReMap]; PMID 22951020, 29126285, 27924024, 26578589
- ADORA2A (adenosine A2a receptor): chromatin immunoprecipitation assay, inferred by curator [GTRD, ReMap, TRRUST]; PMID 20666933, 29087512, 29126285, 27924024
- AFG1L: chromatin immunoprecipitation assay, inferred by curator [GTRD, ORegAnno, ReMap]; PMID 22951020, 29126285, 27924024, 26578589
- APC: chromatin immunoprecipitation assay, inferred by curator [GTRD, ReMap, TRRUST]; PMID 27924024, 29087512, 29126285, 22907428
- APH1A: chromatin immunoprecipitation assay, inferred by curator [GTRD, ReMap, TFactS_via_DoRothea, TRRUST]; PMID 29126285, 21443683, 22761861, 27924024, 29087512
- ATP13A1: chromatin immunoprecipitation assay, inferred by curator [GTRD, ORegAnno, ReMap]; PMID 22951020, 29126285, 27924024, 26578589
- ATP2C1 (ATPase secretory pathway Ca2+ transporting 1): chromatin immunoprecipitation assay, inferred by curator [GTRD, ReMap, TRRUST]; PMID 27924024, 29087512, 29126285, 15955096
- ATP5PO (ATP synthase peripheral stalk subunit OSCP): chromatin immunoprecipitation assay, inferred by curator [GTRD, ORegAnno, ReMap]; PMID 22951020, 29126285, 27924024, 26578589
- ATXN10: chromatin immunoprecipitation assay, inferred by curator [GTRD, ORegAnno, ReMap]; PMID 22951020, 29126285, 27924024, 26578589
- BDKRB1: chromatin immunoprecipitation assay, inferred by curator [ReMap, TRRUST]; PMID 29087512, 29126285, 15705059
- BIRC6: chromatin immunoprecipitation assay, inferred by curator [GTRD, ORegAnno, ReMap]; PMID 22951020, 29126285, 27924024, 26578589
- BRAF (B-Raf proto-oncogene, serine/threonine kinase): chromatin immunoprecipitation assay, inferred by curator [GTRD, ORegAnno, ReMap]; PMID 22951020, 29126285, 27924024, 26578589
- BRCA1 (BRCA1 DNA repair associated): chromatin immunoprecipitation assay, inferred by curator [GTRD, ReMap, TRRUST]; PMID 29087512, 29126285, 27924024, 21666725
- CALR: chromatin immunoprecipitation assay, inferred by curator [GTRD, ReMap, TFactS_via_DoRothea]; PMID 22761861, 19659458, 29126285, 27924024
- CAPZA2: chromatin immunoprecipitation assay, inferred by curator [GTRD, ORegAnno, ReMap]; PMID 22951020, 29126285, 27924024, 26578589
- CBX5: chromatin immunoprecipitation assay, inferred by curator [GTRD, ReMap, TRRUST]; PMID 27924024, 29087512, 29126285, 19566924
- CCDC43: chromatin immunoprecipitation assay, inferred by curator [GTRD, ORegAnno, ReMap]; PMID 22951020, 29126285, 27924024, 26578589
- CCL13 (C-C motif chemokine ligand 13): inferred by curator [TRRUST]; PMID 12805085, 29087512
- CCR5: chromatin immunoprecipitation assay, inferred by curator [GTRD, ReMap, TRRUST]; PMID 29126285, 12571248, 27924024, 29087512, 15737629
- CD3D: chromatin immunoprecipitation assay, inferred by curator [GTRD, ReMap, TFactS_via_DoRothea]; PMID 22761861, 12324448, 29126285, 27924024
- CDC6: chromatin immunoprecipitation assay, inferred by curator [GTRD, ReMap, TFactS_via_DoRothea]; PMID 12411495, 22761861, 29126285, 27924024
- CDK5RAP2: chromatin immunoprecipitation assay, inferred by curator [GTRD, ORegAnno, ReMap]; PMID 22951020, 29126285, 27924024, 26578589
- CEP43: chromatin immunoprecipitation assay, inferred by curator [GTRD, ORegAnno, ReMap]; PMID 22951020, 29126285, 27924024, 26578589
- CETP: chromatin immunoprecipitation assay, electrophoretic mobility shift assay, inferred by curator [GTRD, HTRI, TFactS_via_DoRothea, TRRUST]; PMID 22761861, 27924024, 10393213, 29087512, 22900683
- CFTR: chromatin immunoprecipitation assay, inferred by curator [GTRD, TRRUST]; PMID 10652351, 20309604, 16170155, 27924024, 23560079, 29087512
- CGN (cingulin): chromatin immunoprecipitation assay, inferred by curator [GTRD, ORegAnno, ReMap]; PMID 22951020, 29126285, 27924024, 26578589
- COL1A2: chromatin immunoprecipitation assay, inferred by curator [GTRD, ReMap, TRRUST]; PMID 27924024, 29087512, 29126285, 8910550
- COQ5: chromatin immunoprecipitation assay, inferred by curator [GTRD, ORegAnno, ReMap]; PMID 22951020, 29126285, 27924024, 26578589
- COQ9: chromatin immunoprecipitation assay, inferred by curator [GTRD, ORegAnno, ReMap]; PMID 22951020, 29126285, 27924024, 26578589
- COX6A1: chromatin immunoprecipitation assay, inferred by curator [GTRD, ReMap, TRRUST]; PMID 10773445, 29087512, 29126285, 27924024
- COX7C (cytochrome c oxidase subunit 7C): chromatin immunoprecipitation assay, inferred by curator [GTRD, ReMap, TRRUST]; PMID 9092564, 29087512, 29126285, 27924024
- CPNE1: chromatin immunoprecipitation assay, inferred by curator [GTRD, ORegAnno, ReMap]; PMID 22951020, 29126285, 27924024, 26578589
- CPSF2: chromatin immunoprecipitation assay, inferred by curator [GTRD, ORegAnno, ReMap]; PMID 22951020, 29126285, 27924024, 26578589
- CREBBP: chromatin immunoprecipitation assay, inferred by curator [GTRD, ReMap, TRRUST]; PMID 29126285, 21852380, 27924024, 9238849, 29087512
- CTCF: chromatin immunoprecipitation assay, inferred by curator [GTRD, ReMap, TRRUST]; PMID 9756895, 29087512, 29126285, 27924024
- CTSE: chromatin immunoprecipitation assay, inferred by curator [GTRD, TFactS_via_DoRothea]; PMID 22761861, 27924024, 11322887
- CXCR4: chromatin immunoprecipitation assay, inferred by curator [GTRD, ReMap, TFactS_via_DoRothea, TRRUST]; PMID 29126285, 20068066, 12571248, 15805285, 22761861, 14563373 and 5 more
- CYP3A5: chromatin immunoprecipitation assay, inferred by curator [GTRD, ReMap, TRRUST]; PMID 29087512, 22292071, 29126285, 27924024
- DBH: chromatin immunoprecipitation assay, inferred by curator [GTRD, ReMap, TRRUST]; PMID 29087512, 8753872, 29126285, 27924024
- DEK: chromatin immunoprecipitation assay, inferred by curator [FANTOM4_via_DoRothEA, GTRD, ReMap, TRRUST]; PMID 12483538, 29126285, 20211142, 27924024, 29087512
- DKC1: chromatin immunoprecipitation assay, inferred by curator [GTRD, ORegAnno, ReMap]; PMID 22951020, 29126285, 27924024, 26578589
- DLG1: chromatin immunoprecipitation assay, inferred by curator [GTRD, ORegAnno, ReMap]; PMID 22951020, 29126285, 27924024, 26578589
- DNAJA3: chromatin immunoprecipitation assay, inferred by curator [GTRD, ORegAnno, ReMap]; PMID 22951020, 29126285, 27924024, 26578589
- DNAJB4: chromatin immunoprecipitation assay, inferred by curator [GTRD, ReMap, TFactS_via_DoRothea, TRRUST]; PMID 29126285, 21345358, 22761861, 15782117, 27924024, 29087512
- DOLPP1: chromatin immunoprecipitation assay, inferred by curator [GTRD, ORegAnno, ReMap]; PMID 22951020, 29126285, 27924024, 26578589
- EGFR: chromatin immunoprecipitation assay, inferred by curator [GTRD, ReMap, TRRUST]; PMID 22580610, 29087512, 29126285, 27924024
- EIF3E (eukaryotic translation initiation factor 3 subunit E): chromatin immunoprecipitation assay, inferred by curator [GTRD, ORegAnno]; PMID 22951020, 26578589, 27924024
- EP300: chromatin immunoprecipitation assay, inferred by curator [GTRD, ORegAnno, ReMap]; PMID 22951020, 29126285, 27924024, 26578589
- EPAS1: chromatin immunoprecipitation assay, inferred by curator [GTRD, ReMap, TRRUST]; PMID 19483472, 29087512, 29126285, 27924024
- ERBB2: chromatin immunoprecipitation assay, inferred by curator [GTRD, ReMap, TFactS_via_DoRothea, TRRUST]; PMID 29126285, 19435870, 22761861, 15870067, 27924024, 18218085 and 1 more
- ERCC5: chromatin immunoprecipitation assay, inferred by curator [GTRD, TRRUST]; PMID 29087512, 27924024, 17893230
- FAS: chromatin immunoprecipitation assay, inferred by curator [GTRD, ReMap, TFactS_via_DoRothea, TRRUST]; PMID 17530016, 29126285, 16784892, 22761861, 27924024, 29087512 and 1 more
- FASN: chromatin immunoprecipitation assay, inferred by curator [GTRD, ReMap, TRRUST]; PMID 17530016, 29126285, 16784892, 27924024, 29087512
- FCER1A: inferred by curator [TRRUST]; PMID 29087512, 11971001
- FCGR2B: inferred by curator [TRRUST]; PMID 29087512, 15153544
- FCGR3B: inferred by curator [TRRUST]; PMID 29087512, 15153544
- FDPS: chromatin immunoprecipitation assay, electrophoretic mobility shift assay, inferred by curator [GTRD, HTRI, ReMap, TFactS_via_DoRothea, TRRUST]; PMID 29126285, 22761861, 27924024, 10318878, 29087512, 22900683
- FECH: chromatin immunoprecipitation assay, inferred by curator [GTRD, ORegAnno, ReMap]; PMID 22951020, 29126285, 27924024, 26578589
- FMO3: chromatin immunoprecipitation assay, inferred by curator [GTRD, ReMap, TRRUST]; PMID 29087512, 17786630, 29126285, 27924024
- FOS: chromatin immunoprecipitation assay, inferred by curator [FANTOM4_via_DoRothEA, GTRD, ReMap]; PMID 29126285, 20211142, 1722028, 27924024, 7769693
- GADD45GIP1: chromatin immunoprecipitation assay, inferred by curator [GTRD, ORegAnno, ReMap]; PMID 22951020, 29126285, 27924024, 26578589
- GBP1: chromatin immunoprecipitation assay, inferred by curator [GTRD, ReMap, TRRUST]; PMID 29126285, 29087512, 22162832, 27924024
- GDAP1: chromatin immunoprecipitation assay, inferred by curator [GTRD, ReMap, TRRUST]; PMID 19720140, 29087512, 29126285, 27924024
- GLG1: chromatin immunoprecipitation assay, inferred by curator [GTRD, ORegAnno, ReMap]; PMID 22951020, 29126285, 27924024, 26578589
- GNAS: chromatin immunoprecipitation assay, inferred by curator [GTRD, ReMap, TRRUST]; PMID 29087512, 29126285, 27924024, 18458536
- GUCY2C (guanylate cyclase 2C): inferred by curator [TRRUST]; PMID 29087512, 22253417
- HACD2: chromatin immunoprecipitation assay, inferred by curator [GTRD, ORegAnno, ReMap]; PMID 22951020, 29126285, 27924024, 26578589
- HAS2: chromatin immunoprecipitation assay, inferred by curator [GTRD, ReMap, TRRUST]; PMID 29087512, 21795679, 29126285, 27924024
- HBE1: chromatin immunoprecipitation assay, inferred by curator [GTRD, ReMap, TRRUST]; PMID 9662337, 29087512, 29126285, 27924024
- HCFC1: chromatin immunoprecipitation assay, electrophoretic mobility shift assay, inferred by curator [GTRD, HTRI, ReMap, TRRUST]; PMID 29126285, 8661027, 23000143, 27924024, 29087512, 22900683
- HDAC1: chromatin immunoprecipitation assay, inferred by curator [GTRD, ReMap, TRRUST]; PMID 29087512, 29126285, 27924024, 11532945
- HDAC2: chromatin immunoprecipitation assay, inferred by curator [GTRD, TRRUST]; PMID 29087512, 27924024, 11532945
- HDAC3 (histone deacetylase 3): chromatin immunoprecipitation assay, inferred by curator [GTRD, ReMap, TRRUST]; PMID 19279113, 29087512, 29126285, 27924024
- HIF1A: chromatin immunoprecipitation assay, inferred by curator [GTRD, ReMap, TRRUST]; PMID 29087512, 29126285, 27924024, 20660740
- HINT2: chromatin immunoprecipitation assay, inferred by curator [GTRD, ORegAnno, ReMap]; PMID 22951020, 29126285, 27924024, 26578589
- HLA-DRA: chromatin immunoprecipitation assay, inferred by curator [GTRD, ReMap, TRRUST]; PMID 29126285, 11533238, 19252299, 27924024, 29087512
- HMGCS1: chromatin immunoprecipitation assay, inferred by curator [GTRD, ReMap, TFactS_via_DoRothea]; PMID 22761861, 29126285, 27924024, 10318878
- HNRNPL: chromatin immunoprecipitation assay, inferred by curator [GTRD, ORegAnno, ReMap]; PMID 22951020, 29126285, 27924024, 26578589
- HOXB13: chromatin immunoprecipitation assay, inferred by curator [GTRD, TRRUST]; PMID 29087512, 27924024, 19013255
- HOXB7: chromatin immunoprecipitation assay, inferred by curator [GTRD, ReMap, TRRUST]; PMID 29087512, 29126285, 27924024, 12697323
- HSD3B1: electrophoretic mobility shift assay, inferred by curator [HTRI]; PMID 22900683, 15291746
- HSD3B2: electrophoretic mobility shift assay, inferred by curator [HTRI, TRRUST]; PMID 29087512, 22900683, 15291746
- HSF1: chromatin immunoprecipitation assay, inferred by curator [GTRD, ORegAnno, ReMap]; PMID 22951020, 29126285, 27924024, 26578589
- HSPA5: chromatin immunoprecipitation assay, electrophoretic mobility shift assay, inferred by curator [GTRD, HTRI, ReMap, TRRUST]; PMID 29126285, 29087512, 27924024, 15899857, 15760841, 22900683
- IFNB1: chromatin immunoprecipitation assay, inferred by curator [GTRD, ReMap, TFactS_via_DoRothea, TRRUST]; PMID 16260628, 29126285, 22065573, 22761861, 27924024, 29087512
- IFNG: inferred by curator [TRRUST]; PMID 8756632, 12836278, 29087512
- IL1B: chromatin immunoprecipitation assay, inferred by curator [GTRD, TRRUST]; PMID 29087512, 27924024, 22467534
- IL4: chromatin immunoprecipitation assay, inferred by curator [GTRD, TRRUST]; PMID 27924024, 29087512, 11687571
- IL5: chromatin immunoprecipitation assay, inferred by curator [GTRD, ReMap, TFactS_via_DoRothea, TRRUST]; PMID 29126285, 17270283, 22761861, 27924024, 10518827, 29087512
- INO80: chromatin immunoprecipitation assay, inferred by curator [GTRD, ReMap, TRRUST]; PMID 27924024, 29087512, 29126285, 17721549
- IP6K2: chromatin immunoprecipitation assay, inferred by curator [GTRD, ORegAnno, ReMap]; PMID 22951020, 29126285, 27924024, 26578589
- IRAK1: chromatin immunoprecipitation assay, inferred by curator [GTRD, ORegAnno, ReMap]; PMID 22951020, 29126285, 27924024, 26578589
- IRF7: chromatin immunoprecipitation assay, inferred by curator [GTRD, ReMap, TRRUST]; PMID 27924024, 29087512, 29126285, 22065573
- IVL: inferred by curator [TRRUST]; PMID 8550612, 29087512
- KAT6A: chromatin immunoprecipitation assay, inferred by curator [GTRD, ORegAnno, ReMap]; PMID 22951020, 29126285, 27924024, 26578589
- KDM6A: chromatin immunoprecipitation assay, inferred by curator [GTRD, ORegAnno, ReMap]; PMID 22951020, 29126285, 27924024, 26578589
- KIR3DL1: inferred by curator [TRRUST]; PMID 23328843, 29087512
- LDLR: chromatin immunoprecipitation assay, electrophoretic mobility shift assay, inferred by curator [GTRD, HTRI, ReMap, TFactS_via_DoRothea, TRRUST]; PMID 29126285, 22761861, 27924024, 10318878, 29087512, 22900683
- LRIG2: chromatin immunoprecipitation assay, inferred by curator [GTRD, ReMap, TRRUST]; PMID 29087512, 22721266, 29126285, 27924024
- LSS: chromatin immunoprecipitation assay, inferred by curator [GTRD, HTRI, ReMap, TRRUST]; PMID 29126285, 17925399, 27924024, 29087512, 22900683
- MANF: chromatin immunoprecipitation assay, inferred by curator [GTRD, ORegAnno, ReMap]; PMID 22951020, 29126285, 27924024, 26578589
- MCM5: chromatin immunoprecipitation assay, inferred by curator [GTRD, ORegAnno, ReMap]; PMID 22951020, 29126285, 27924024, 26578589
- MICU2: chromatin immunoprecipitation assay, inferred by curator [GTRD, ORegAnno, ReMap]; PMID 22951020, 29126285, 27924024, 26578589
- MKLN1: chromatin immunoprecipitation assay, inferred by curator [GTRD, ORegAnno, ReMap]; PMID 22951020, 29126285, 27924024, 26578589
- MRPL46: chromatin immunoprecipitation assay, inferred by curator [GTRD, ORegAnno, ReMap]; PMID 22951020, 29126285, 27924024, 26578589
- MRPS10: chromatin immunoprecipitation assay, inferred by curator [GTRD, ORegAnno, ReMap]; PMID 22951020, 29126285, 27924024, 26578589
- MRPS18B: chromatin immunoprecipitation assay, inferred by curator [GTRD, ORegAnno, ReMap]; PMID 22951020, 29126285, 27924024, 26578589
- MRPS24: chromatin immunoprecipitation assay, inferred by curator [GTRD, ORegAnno]; PMID 22951020, 26578589, 27924024
- MTX1: chromatin immunoprecipitation assay, inferred by curator [GTRD, ORegAnno, ReMap]; PMID 22951020, 29126285, 27924024, 26578589
- MTX3: chromatin immunoprecipitation assay, inferred by curator [GTRD, ORegAnno, ReMap]; PMID 22951020, 29126285, 27924024, 26578589
- MUC4: chromatin immunoprecipitation assay, inferred by curator [GTRD, TRRUST]; PMID 23813057, 29087512, 27924024
- MYC: chromatin immunoprecipitation assay, inferred by curator [GTRD, ReMap, TFactS_via_DoRothea, TRRUST]; PMID 29126285, 10528225, 17434929, 18490439, 22761861, 27924024 and 3 more
- NANOS2: inferred by curator [TRRUST]; PMID 29087512, 20430007
- NARS1: chromatin immunoprecipitation assay, inferred by curator [GTRD, ORegAnno, ReMap]; PMID 22951020, 29126285, 27924024, 26578589
- NAT1: chromatin immunoprecipitation assay, electrophoretic mobility shift assay, inferred by curator [GTRD, HTRI, ReMap]; PMID 27924024, 29126285, 22900683, 12946272
- NDUFS8: chromatin immunoprecipitation assay, electrophoretic mobility shift assay, inferred by curator [GTRD, HTRI, ReMap]; PMID 29126285, 27924024, 11955626, 22900683
- NF1: chromatin immunoprecipitation assay, inferred by curator [GTRD, ReMap, TRRUST]; PMID 29087512, 29126285, 27924024, 15763658
- NOS2 (nitric oxide synthase 2): chromatin immunoprecipitation assay, inferred by curator [GTRD, HTRI, ReMap, TRRUST]; PMID 20430007, 29126285, 19402223, 27924024, 29087512, 22900683
- NR1H3: chromatin immunoprecipitation assay, inferred by curator [GTRD, ORegAnno, ReMap]; PMID 22951020, 29126285, 27924024, 26578589
- NR3C1: chromatin immunoprecipitation assay, inferred by curator [FANTOM4_via_DoRothEA, GTRD, ReMap, TFactS_via_DoRothea, TRRUST]; PMID 29126285, 12039077, 20211142, 22761861, 27924024, 29087512 and 1 more
- NUP160: chromatin immunoprecipitation assay, inferred by curator [GTRD, ORegAnno, ReMap]; PMID 22951020, 29126285, 27924024, 26578589
- OPRM1: chromatin immunoprecipitation assay, electrophoretic mobility shift assay, inferred by curator [GTRD, HTRI, TFactS_via_DoRothea, TRRUST]; PMID 22761861, 19765550, 27924024, 29087512, 17990281, 22900683
- OXCT1: chromatin immunoprecipitation assay, inferred by curator [GTRD, ORegAnno, ReMap]; PMID 22951020, 29126285, 27924024, 26578589
- PAK4: chromatin immunoprecipitation assay, inferred by curator [GTRD, ORegAnno, ReMap]; PMID 22951020, 29126285, 27924024, 26578589
- PARP1: chromatin immunoprecipitation assay, inferred by curator [GTRD, ReMap, TRRUST]; PMID 29126285, 29087512, 9367892, 27924024
- PBDC1: chromatin immunoprecipitation assay, inferred by curator [GTRD, ORegAnno, ReMap]; PMID 22951020, 29126285, 27924024, 26578589
- PCNA (proliferating cell nuclear antigen): chromatin immunoprecipitation assay, inferred by curator [GTRD, ReMap, TRRUST]; PMID 29126285, 16099430, 27924024, 7479004, 29087512
- PDHX (pyruvate dehydrogenase complex component X): chromatin immunoprecipitation assay, inferred by curator [GTRD, ORegAnno, ReMap]; PMID 22951020, 29126285, 27924024, 26578589
- PDIA6: chromatin immunoprecipitation assay, inferred by curator [GTRD, TRRUST]; PMID 29087512, 1330541, 27924024
- PEG3: chromatin immunoprecipitation assay, inferred by curator [GTRD, ReMap, TRRUST]; PMID 29087512, 29126285, 27924024, 18458536
- PICALM: chromatin immunoprecipitation assay, inferred by curator [GTRD, ORegAnno, ReMap]; PMID 22951020, 29126285, 27924024, 26578589
- PISD: chromatin immunoprecipitation assay, inferred by curator [GTRD, ORegAnno, ReMap]; PMID 22951020, 29126285, 27924024, 26578589
- POSTN: inferred by curator [TRRUST]; PMID 21839814, 29087512
- PPP2R1A: chromatin immunoprecipitation assay, inferred by curator [GTRD, ORegAnno, ReMap]; PMID 22951020, 29126285, 27924024, 26578589
- PRDM2: chromatin immunoprecipitation assay, inferred by curator [GTRD, HTRI, ReMap, TRRUST]; PMID 29126285, 18488713, 27924024, 29087512, 22900683
- PRDX3: chromatin immunoprecipitation assay, inferred by curator [GTRD, ORegAnno, ReMap]; PMID 22951020, 29126285, 27924024, 26578589
- PSMB4: chromatin immunoprecipitation assay, inferred by curator [GTRD, ORegAnno, ReMap]; PMID 22951020, 29126285, 27924024, 26578589
- PSMB7: chromatin immunoprecipitation assay, inferred by curator [GTRD, ORegAnno, ReMap]; PMID 22951020, 29126285, 27924024, 26578589
- PSMD8: chromatin immunoprecipitation assay, inferred by curator [GTRD, ORegAnno, ReMap]; PMID 22951020, 29126285, 27924024, 26578589
- PTPA: chromatin immunoprecipitation assay, inferred by curator [GTRD, ReMap, TFactS_via_DoRothea]; PMID 29126285, 22761861, 27924024, 10585862, 1078742
- RAB3GAP1: chromatin immunoprecipitation assay, inferred by curator [GTRD, ORegAnno, ReMap]; PMID 22951020, 29126285, 27924024, 26578589
- RANBP10: chromatin immunoprecipitation assay, inferred by curator [GTRD, ORegAnno, ReMap]; PMID 22951020, 29126285, 27924024, 26578589
- RAVER1: chromatin immunoprecipitation assay, inferred by curator [GTRD, ORegAnno, ReMap]; PMID 22951020, 29126285, 27924024, 26578589
- RB1: chromatin immunoprecipitation assay, inferred by curator [FANTOM4_via_DoRothEA, GTRD, ReMap]; PMID 15966902, 29126285, 27924024, 20211142
- RNF26: chromatin immunoprecipitation assay, inferred by curator [GTRD, ORegAnno, ReMap]; PMID 22951020, 29126285, 27924024, 26578589
- RNF40: chromatin immunoprecipitation assay, inferred by curator [GTRD, ORegAnno, ReMap]; PMID 22951020, 29126285, 27924024, 26578589
- RPRD2 (regulation of nuclear pre-mRNA domain containing 2): chromatin immunoprecipitation assay, inferred by curator [GTRD, ORegAnno, ReMap]; PMID 22951020, 29126285, 27924024, 26578589
- SAP30: chromatin immunoprecipitation assay, inferred by curator [GTRD, ReMap, TRRUST]; PMID 12788099, 29087512, 29126285, 27924024
- SF1: chromatin immunoprecipitation assay, inferred by curator [GTRD, ORegAnno, ReMap]; PMID 22951020, 29126285, 27924024, 26578589
- SGSM2: chromatin immunoprecipitation assay, inferred by curator [GTRD, ORegAnno, ReMap]; PMID 22951020, 29126285, 27924024, 26578589
- SLC26A3: inferred by curator [TRRUST]; PMID 17761837, 29087512
- SLC46A1: chromatin immunoprecipitation assay, inferred by curator [GTRD, TFactS_via_DoRothea]; PMID 19643086, 22761861, 27924024
- SLIRP: chromatin immunoprecipitation assay, inferred by curator [GTRD, ORegAnno, ReMap]; PMID 22951020, 29126285, 27924024, 26578589
- SMAD7: chromatin immunoprecipitation assay, inferred by curator [GTRD, ReMap, TRRUST]; PMID 24369345, 29087512, 29126285, 27924024
- SNRPN: chromatin immunoprecipitation assay, inferred by curator [GTRD, ReMap, TRRUST]; PMID 27924024, 29087512, 29126285, 16116039
- SNX27: chromatin immunoprecipitation assay, inferred by curator [GTRD, ORegAnno, ReMap]; PMID 22951020, 29126285, 27924024, 26578589
- SNX3: chromatin immunoprecipitation assay, inferred by curator [GTRD, ORegAnno, ReMap]; PMID 22951020, 29126285, 27924024, 26578589
- SPAG7: chromatin immunoprecipitation assay, inferred by curator [GTRD, ORegAnno, ReMap]; PMID 22951020, 29126285, 27924024, 26578589
- SPNS1: chromatin immunoprecipitation assay, inferred by curator [GTRD, ORegAnno, ReMap]; PMID 22951020, 29126285, 27924024, 26578589
- SRP68: chromatin immunoprecipitation assay, inferred by curator [GTRD, ORegAnno, ReMap]; PMID 22951020, 29126285, 27924024, 26578589
- ST7L: chromatin immunoprecipitation assay, inferred by curator [GTRD, ORegAnno, ReMap]; PMID 22951020, 29126285, 27924024, 26578589
- STAR: chromatin immunoprecipitation assay, inferred by curator [GTRD, ReMap, TRRUST]; PMID 29126285, 29087512, 22253417, 27924024
- SURF1: chromatin immunoprecipitation assay, inferred by curator [GTRD, ReMap, TRRUST]; PMID 29126285, 10858544, 9278494, 27924024, 29087512, 7607503
- SURF2: chromatin immunoprecipitation assay, inferred by curator [GTRD, ReMap, TRRUST]; PMID 29126285, 10858544, 27924024, 29087512, 7607503
- TBX21: chromatin immunoprecipitation assay, inferred by curator [GTRD, ReMap, TFactS_via_DoRothea]; PMID 22761861, 21272048, 29126285, 27924024
- TDO2: chromatin immunoprecipitation assay, inferred by curator [GTRD, ReMap, TRRUST]; PMID 10580097, 29087512, 29126285, 27924024
- TF: chromatin immunoprecipitation assay, inferred by curator [GTRD, ReMap, TRRUST]; PMID 8548503, 29087512, 29126285, 27924024
- TFAP2A (transcription factor AP-2 alpha): chromatin immunoprecipitation assay, inferred by curator [GTRD, ReMap, TRRUST]; PMID 27924024, 29087512, 29126285, 18218085
- TFRC: chromatin immunoprecipitation assay, inferred by curator [GTRD, ReMap, TRRUST]; PMID 29087512, 19437620, 29126285, 27924024
- THBS1: chromatin immunoprecipitation assay, inferred by curator [GTRD, ReMap, TFactS_via_DoRothea]; PMID 22761861, 29126285, 27924024, 15365249
- TNFRSF10B: chromatin immunoprecipitation assay, inferred by curator [GTRD, ReMap, TFactS_via_DoRothea, TRRUST]; PMID 17530016, 29126285, 17431117, 18778787, 22761861, 27924024 and 1 more
- TNKS (tankyrase): chromatin immunoprecipitation assay, inferred by curator [GTRD, ORegAnno, ReMap]; PMID 22951020, 29126285, 27924024, 26578589
- TOP3A: chromatin immunoprecipitation assay, inferred by curator [GTRD, ORegAnno, ReMap, TFactS_via_DoRothea, TRRUST]; PMID 29126285, 11327713, 26578589, 22761861, 27924024, 9748294 and 1 more
- TP53: chromatin immunoprecipitation assay, inferred by curator [FANTOM4_via_DoRothEA, GTRD, ORegAnno, ReMap, TRRUST]; PMID 10634504, 29126285, 26578589, 10787423, 10505791, 8816507 and 3 more
- TP53BP1: chromatin immunoprecipitation assay, inferred by curator [GTRD, ORegAnno, ReMap]; PMID 22951020, 29126285, 27924024, 26578589
- TP73: chromatin immunoprecipitation assay, inferred by curator [GTRD, ReMap, TFactS_via_DoRothea, TRRUST]; PMID 17980704, 29126285, 22761861, 27924024, 29087512, 18029729
- TTC17: chromatin immunoprecipitation assay, inferred by curator [GTRD, ORegAnno, ReMap]; PMID 22951020, 29126285, 27924024, 26578589
- U2AF1: chromatin immunoprecipitation assay, inferred by curator [GTRD, ORegAnno]; PMID 22951020, 26578589, 27924024
- UBR5: chromatin immunoprecipitation assay, inferred by curator [GTRD, ORegAnno, ReMap]; PMID 22951020, 29126285, 27924024, 26578589
- VEGFB: chromatin immunoprecipitation assay, inferred by curator [GTRD, ReMap, TRRUST]; PMID 29087512, 29126285, 27924024, 20660740
- VWF: inferred by curator [TRRUST]; PMID 11522021, 29087512
- WDFY4: chromatin immunoprecipitation assay, inferred by curator [GTRD, ReMap, TRRUST]; PMID 29087512, 22972472, 29126285, 27924024
- WDR82: chromatin immunoprecipitation assay, inferred by curator [GTRD, ORegAnno, ReMap]; PMID 22951020, 29126285, 27924024, 26578589
- XIAP: chromatin immunoprecipitation assay, inferred by curator [GTRD, ORegAnno, ReMap]; PMID 22951020, 29126285, 27924024, 26578589
- ZDHHC17: chromatin immunoprecipitation assay, inferred by curator [GTRD, ORegAnno, ReMap]; PMID 22951020, 29126285, 27924024, 26578589
- ZFP42: chromatin immunoprecipitation assay, inferred by curator [GTRD, ReMap, TFactS_via_DoRothea]; PMID 20232320, 22761861, 29126285, 27924024
- ZNF175: chromatin immunoprecipitation assay, inferred by curator [GTRD, ReMap, TFactS_via_DoRothea, TRRUST]; PMID 29126285, 19034670, 22761861, 27924024, 29087512
- ZNF615: chromatin immunoprecipitation assay, inferred by curator [GTRD, ORegAnno, ReMap]; PMID 22951020, 29126285, 27924024, 26578589
